InterPro Predicted Protein Domain Annotations
Organism: Homo sapiens
Source: Harmonizome
Protein domains predicted for gene products based on sequence similarity to known domain signatures

GPCR, family 3, metabotropic glutamate receptor 7: GRM7
G protein-coupled receptor 153: GPR153
Kininogen-type cystatin domain: KNG1
Afadin/alpha-actinin-binding: SSX2IP
Transmembrane protein 74B: TMEM74B
Scaffold protein Nfu/NifU, N-terminal: NFU1
Leucine-rich repeat-containing protein 4B: LRRC4B
Integrator complex subunit 5, C-terminal: INTS5
Krueppel-like factor 5: KLF5
Zinc finger, SIAH-type: RNF151, RNF41, SIAH1, SIAH2
Myelin protein zero-like protein 1: MPZL1
Orthogonal Bundle domain in ATP12: ATPAF2
Autophagy-related protein 2 CAD motif: ATG2B
SWIB domain: SMARCD1, SMARCD3
Protein of unknown function DUF3669, zinc finger protein: ZNF212, ZNF282, ZNF398, ZNF746, ZNF777, ZNF783
Splicing factor SF3a60 binding domain: SF3A3
60S ribosomal protein L6E: RPL6
Nudix hydrolase 6-like: NUDT6
S-adenosyl-L-methionine-dependent methyltransferase, MraW, recognition domain: METTL15
Inorganic polyphosphate/ATP-NAD kinase: NADK, NADK2
Proton-conducting membrane transporter, N-terminal domain: MT-ND5
Putative deacetylase LmbE-like domain: PIGL
Mas-related G protein-coupled receptor D: MRGPRD
Mannose-6-phosphate isomerase, type I: MPI
Agouti domain: AGRP, ASIP
S100P-binding protein: S100PBP
ssDNA-binding transcriptional regulator: SUB1
Transmembrane protein 151: TMEM151A, TMEM151B
Probable cytosolic iron-sulfur protein assembly protein, CIAO1/Cia1: CIAO1
Toll-like receptor 10: TLR10
